NONMMUG019116
Mus musculus, miEAA, NPInter mature

microRNAs (5):
- mmu-miR-379-5p
- mmu-miR-196a-5p
- mmu-miR-155-5p
- mmu-miR-1193-3p
- mmu-miR-196b-5p
